Organism: Homo sapiens
Source: Enrichr library DisGeNET
Set type: genes associated with a disease
Resource: https://www.disgenet.org

Genes (119):
- ABO (ABO, alpha 1-3-N-acetylgalactosaminyltransferase and alpha 1-3-galactosyltransferase)
- ACADM (acyl-CoA dehydrogenase medium chain)
- AFM (afamin)
- AIM2 (absent in melanoma 2)
- ALAS1 (5'-aminolevulinate synthase 1)
- ALB (albumin)
- AQP4 (aquaporin 4)
- AR (androgen receptor)
- ARHGEF5 (Rho guanine nucleotide exchange factor 5)
- ATM (ATM serine/threonine kinase)
- ATP7B (ATPase copper transporting beta)
- BCL2 (BCL2 apoptosis regulator)
- CASP3 (caspase 3)
- CASP8 (caspase 8)
- CASP9 (caspase 9)
- CAST (calpastatin)
- CCL2 (C-C motif chemokine ligand 2)
- CCL4 (C-C motif chemokine ligand 4)
- CCR5 (C-C motif chemokine receptor 5)
- CD14 (CD14 molecule)
- CD40LG (CD40 ligand)
- CD44 (CD44 molecule (IN blood group))
- CD74 (CD74 molecule)
- CD86 (CD86 molecule)
- CEL (carboxyl ester lipase)
- CSF3 (colony stimulating factor 3)
- CX3CR1 (C-X3-C motif chemokine receptor 1)
- CXCL12 (C-X-C motif chemokine ligand 12)
- CXCR3 (C-X-C motif chemokine receptor 3)
- CYC1 (cytochrome c1)
- CYP1A2 (cytochrome P450 family 1 subfamily A member 2)
- CYP2E1 (cytochrome P450 family 2 subfamily E member 1)
- CYP3A4 (cytochrome P450 family 3 subfamily A member 4)
- CYP3A5 (cytochrome P450 family 3 subfamily A member 5)
- DDIT3 (DNA damage inducible transcript 3)
- EIF2AK3 (eukaryotic translation initiation factor 2 alpha kinase 3)
- EREG (epiregulin)
- ERGIC1 (endoplasmic reticulum-golgi intermediate compartment 1)
- ERO1A (endoplasmic reticulum oxidoreductase 1 alpha)
- F2 (coagulation factor II, thrombin)
- FAH (fumarylacetoacetate hydrolase)
- FAS (Fas cell surface death receptor)
- FASLG (Fas ligand)
- FCGR3A (Fc gamma receptor IIIa)
- FCGR3B (Fc gamma receptor IIIb)
- FST (follistatin)
- GC (GC vitamin D binding protein)
- GFAP (glial fibrillary acidic protein)
- GFER (growth factor, augmenter of liver regeneration)
- GFM1 (G elongation factor mitochondrial 1)
- GPNMB (glycoprotein nmb)
- GPT (glutamic--pyruvic transaminase)
- GSK3B (glycogen synthase kinase 3 beta)
- GTF2A1L (general transcription factor IIA subunit 1 like)
- HADH (hydroxyacyl-CoA dehydrogenase)
- HAVCR1 (hepatitis A virus cellular receptor 1)
- HGF (hepatocyte growth factor)
- HMGB1 (high mobility group box 1)
- HMOX1 (heme oxygenase 1)
- IFNG (interferon gamma)
- IGHV1-3 (immunoglobulin heavy variable 1-3)
- IL10 (interleukin 10)
- IL18 (interleukin 18)
- IL1B (interleukin 1 beta)
- IL1RN (interleukin 1 receptor antagonist)
- IL6 (interleukin 6)
- INHBA (inhibin subunit beta A)
- INS (insulin)
- ITGAM (integrin subunit alpha M)
- KRT18 (keratin 18)
- KRT8 (keratin 8)
- LARS1 (leucyl-tRNA synthetase 1)
- LMLN (leishmanolysin like peptidase)
- MAPK8 (mitogen-activated protein kinase 8)
- MET (MET proto-oncogene, receptor tyrosine kinase)
- MIR122 (microRNA 122)
- MIR210 (microRNA 210)
- MIR223 (microRNA 223)
- MPV17 (mitochondrial inner membrane protein MPV17)
- MSMB (microseminoprotein beta)
- MST1 (macrophage stimulating 1)
- MT-CO2 (mitochondrially encoded cytochrome c oxidase II)
- NBAS (NBAS subunit of NRZ tethering complex)
- NOS2 (nitric oxide synthase 2)
- NOS3 (nitric oxide synthase 3)
- OCLN (occludin)
- PARP9 (poly(ADP-ribose) polymerase family member 9)
- PEBP1 (phosphatidylethanolamine binding protein 1)
- PIK3IP1 (phosphoinositide-3-kinase interacting protein 1)
- POLG (DNA polymerase gamma, catalytic subunit)
- POLG2 (DNA polymerase gamma 2, accessory subunit)
- POMC (proopiomelanocortin)
- PPARA (peroxisome proliferator activated receptor alpha)
- PPIG (peptidylprolyl isomerase G)
- PPP2R5A (protein phosphatase 2 regulatory subunit B'alpha)
- PTGS2 (prostaglandin-endoperoxide synthase 2)
- RGN (regucalcin)
- S100A12 (S100 calcium binding protein A12)
- SCO1 (synthesis of cytochrome C oxidase 1)
- SERAC1 (serine active site containing 1)
- SERPINC1 (serpin family C member 1)
- SLC12A2 (solute carrier family 12 member 2)
- SLC1A2 (solute carrier family 1 member 2)
- SLC27A5 (solute carrier family 27 member 5)
- SLC2A1 (solute carrier family 2 member 1)
- SLC3A2 (solute carrier family 3 member 2)
- STX18 (syntaxin 18)
- THPO (thrombopoietin)
- TIMELESS (timeless circadian regulator)
- TLR2 (toll like receptor 2)
- TLR3 (toll like receptor 3)
- TMPRSS13 (transmembrane serine protease 13)
- TNF (tumor necrosis factor)
- TNFAIP6 (TNF alpha induced protein 6)
- TRMU (tRNA mitochondrial 2-thiouridylase)
- TSPO (translocator protein)
- UGT1A (UDP glucuronosyltransferase family 1 member A complex locus)
- VIP (vasoactive intestinal peptide)
- VWF (von Willebrand factor)

Set: Liver Failure, Acute
